# positive regulation of unsaturated fatty acid biosynthetic process

Organism: Rattus norvegicus
Source: Gene Ontology annotations
Aspect: biological process
Evidence codes: IEA electronic annotation; ISO sequence orthology; ISS sequence or structural similarity

Any process that activates or increases the frequency, rate or extent of unsaturated fatty acid biosynthetic process.

Genes annotated directly (2):
- Abcd1 (ATP binding cassette subfamily D member 1): involved in, ISO
- Abcd2 (ATP binding cassette subfamily D member 2): involved in, ISS; IEA; ISO

Further genes annotated to more specific terms (13):
- Edn1 (endothelin 1)
- Il1b (interleukin 1 beta)
- Mapk9 (mitogen-activated protein kinase 9)
- Pla2g3 (phospholipase A2, group III)
- Avp (arginine vasopressin)
- Avpr1a (arginine vasopressin receptor 1A)
- Anxa1 (annexin A1)
- Plaa (phospholipase A2, activating protein)
- Ptgs2 (prostaglandin-endoperoxide synthase 2)
- Cd74 (CD74 molecule)
- Pparg (peroxisome proliferator-activated receptor gamma)
- Edn2 (endothelin 2)
- Pla2g4a (phospholipase A2 group 4A)

Identifier: GO:2001280
Synonyms: positive regulation of unsaturated fatty acid anabolism; positive regulation of unsaturated fatty acid biosynthesis; positive regulation of unsaturated fatty acid formation; positive regulation of unsaturated fatty acid synthesis
Parent terms: is a positive regulation of fatty acid biosynthetic process; is a regulation of unsaturated fatty acid biosynthetic process
Regulates: positively regulates unsaturated fatty acid biosynthetic process
Child terms with annotated genes: positive regulation of prostaglandin biosynthetic process (13)
